prazosin
Homo sapiens, DSigDB

Evidence: PubChem bioassay activity

Targets (5):
- AR (androgen receptor): Potency 26.8325 uM
- CYP3A4 (cytochrome P450 family 3 subfamily A member 4): Potency 12.5893 uM
- NR1H4 (nuclear receptor subfamily 1 group H member 4)
- STK33 (serine/threonine kinase 33)
- TDP1 (tyrosyl-DNA phosphodiesterase 1): Potency 5.1735 uM; Potency 5.6566 uM; Potency 5.8048 uM; Potency 7.1212 uM
